# positive regulation of cilium assembly

Organism: Drosophila melanogaster
Source: Gene Ontology annotations
Aspect: biological process
Evidence codes: IBA biological aspect of ancestor; IMP mutant phenotype

Any process that activates or increases the frequency, rate or extent of the formation of a cilium.

Genes annotated directly (2):
- CG7218 (uncharacterized protein): involved in, IBA
- Gorab (Golgin, RAB6 interacting): involved in, IMP PMID:29892014

Identifier: GO:0045724
Synonyms: up regulation of cilium assembly; up-regulation of cilium assembly; upregulation of cilium assembly
Parent terms: is a positive regulation of plasma membrane bounded cell projection assembly; is a regulation of cilium assembly; is a positive regulation of organelle assembly
Regulates: positively regulates cilium assembly
